Organism: Arabidopsis thaliana
Source: Plant Cistrome DAP-seq (O'Malley et al. 2016)
Assay: DAP-seq on native, methylated leaf genomic DNA
Peaks: 5443
Target rule: peak summit from 1,000 bp upstream to 200 bp downstream of the gene start

Genes with a peak near their start (1504):
4CL2, AAK6, AAPT2, ABCB13, ABCB21, ABCB6, ABCB9, ABCG25, ABCG35, ABCG5, ABCI13, ABCI18, ABCI21, ABIL1, ACO2, ACS10, ACS11, ACT11, ADF11, ADSS, AGD9, AGL103, AGL18, AGL23, AGL28,
AGL38, AGL41, AGL86, AGO1, AGO3, AGO4, AGP1, AGP12, AGP15, AGP16, AGP17, AGP18, AGP2, AGP21, AGP22, AGP24, AGP7, AIR1, AL1, AL5, ALF5, ALMT1, ALS3, AMSH3, ANK6,
ANN6, ANNAT2, ANNAT3, ANNAT4, ANNAT7, ANNAT8, AP4.3A, APC1, APC11, APD2, APG7, APO3, APT2, ARAC5, ARF16, ARI10, ARI3, ARO2, ARPC1A, ASF1B, ASG1, AT1G01130, AT1G01540, AT1G02160, AT1G02816,
AT1G03020, AT1G03022, AT1G03440, AT1G03457, AT1G03982, AT1G03990, AT1G04500, AT1G04501, AT1G04680, AT1G05710, AT1G05730, AT1G05770, AT1G05860, AT1G06050, AT1G06380, AT1G06475, AT1G06750, AT1G06790, AT1G06840, AT1G06990, AT1G07050, AT1G07070, AT1G07160, AT1G07280, AT1G07310,
AT1G08120, AT1G08310, AT1G08440, AT1G09730, AT1G09740, AT1G09794, AT1G09820, AT1G09900, AT1G10000, AT1G10020, AT1G10990, AT1G11090, AT1G11380, AT1G11550, AT1G11560, AT1G12244, AT1G12390, AT1G12423, AT1G12600, AT1G12660, AT1G13040, AT1G13680, AT1G13880, AT1G14040, AT1G14390,
AT1G14730, AT1G14770, AT1G15400, AT1G15410, AT1G15530, AT1G15830, AT1G16290, AT1G16320, AT1G16430, AT1G16480, AT1G16489, AT1G16515, AT1G16520, AT1G16930, AT1G17540, AT1G17545, AT1G17620, AT1G18680, AT1G18740, AT1G19230, AT1G19310, AT1G19490, AT1G19540, AT1G19680, AT1G20015,
AT1G20070, AT1G20550, AT1G20691, AT1G20720, AT1G20730, AT1G20770, AT1G20967, AT1G20970, AT1G21420, AT1G21730, AT1G21800, AT1G21920, AT1G21975, AT1G22065, AT1G22100, AT1G22110, AT1G22290, AT1G22320, AT1G22570, AT1G22680, AT1G22690, AT1G22882, AT1G22930, AT1G24010, AT1G24480,
AT1G24570, AT1G25275, AT1G26200, AT1G26208, AT1G26610, AT1G26773, AT1G26790, AT1G26795, AT1G26930, AT1G28375, AT1G28650, AT1G28660, AT1G28770, AT1G28780, AT1G28790, AT1G28870, AT1G28880, AT1G28890, AT1G28900, AT1G28930, AT1G28940, AT1G28950, AT1G29179, AT1G29180, AT1G29270,
AT1G29350, AT1G29430, AT1G30050, AT1G30440, AT1G30690, AT1G30720, AT1G30795, AT1G31270, AT1G31370, AT1G31410, AT1G31430, AT1G32375, AT1G32385, AT1G32650, AT1G34520, AT1G34630, AT1G35330, AT1G36095, AT1G36230, AT1G36240, AT1G36320, AT1G36580, AT1G42980, AT1G44094, AT1G44608,
AT1G47610, AT1G48070, AT1G48080, AT1G48510, AT1G49460, AT1G50040, AT1G50070, AT1G50100, AT1G50140, AT1G50440, AT1G50450, AT1G50510, AT1G50590, AT1G51160, AT1G51850, AT1G51860, AT1G52050, AT1G52440, AT1G52565, AT1G53340, AT1G54095, AT1G54200, AT1G54215, AT1G54700, AT1G54775,
AT1G54860, AT1G54870, AT1G55260, AT1G55390, AT1G55430, AT1G55700, AT1G55928, AT1G56030, AT1G58037, AT1G59740, AT1G59790, AT1G60130, AT1G61430, AT1G61750, AT1G61900, AT1G62330, AT1G62520, AT1G63430, AT1G63720, AT1G64820, AT1G65720, AT1G65845, AT1G65850, AT1G66290, AT1G67650,
AT1G67660, AT1G67670, AT1G68410, AT1G68420, AT1G68440, AT1G68552, AT1G68580, AT1G69900, AT1G69990, AT1G70220, AT1G70270, AT1G71020, AT1G71360, AT1G71430, AT1G71710, AT1G72140, AT1G72490, AT1G72510, AT1G72700, AT1G72790, AT1G73040, AT1G73110, AT1G73340, AT1G73530, AT1G73550,
AT1G74060, AT1G74750, AT1G75420, AT1G75900, AT1G76190, AT1G76210, AT1G76220, AT1G76400, AT1G76405, AT1G76440, AT1G76450, AT1G76620, AT1G76910, AT1G77480, AT1G77525, AT1G77640, AT1G77700, AT1G78070, AT1G78172, AT1G78265, AT1G78520, AT1G79090, AT1G80290, AT2G01020, AT2G01021,
AT2G01023, AT2G01060, AT2G01070, AT2G01667, AT2G01820, AT2G02620, AT2G02640, AT2G02680, AT2G02690, AT2G02700, AT2G02780, AT2G03240, AT2G03360, AT2G03822, AT2G04845, AT2G04850, AT2G04930, AT2G07687, AT2G12400, AT2G16245, AT2G16250, AT2G16668, AT2G17580, AT2G17590, AT2G17785,
AT2G19550, AT2G19780, AT2G20142, AT2G20780, AT2G20784, AT2G20790, AT2G21160, AT2G22180, AT2G22420, AT2G22807, AT2G23148, AT2G23390, AT2G23690, AT2G23970, AT2G24960, AT2G25070, AT2G25770, AT2G25790, AT2G25964, AT2G26360, AT2G26370, AT2G26695, AT2G27670, AT2G28105, AT2G28450,
AT2G28460, AT2G30105, AT2G30320, AT2G30430, AT2G30530, AT2G30760, AT2G30984, AT2G31010, AT2G31730, AT2G32070, AT2G32200, AT2G32275, AT2G32450, AT2G32820, AT2G33660, AT2G33780, AT2G33970, AT2G34000, AT2G34100, AT2G34350, AT2G34357, AT2G34585, AT2G34950, AT2G35215, AT2G35450,
AT2G35460, AT2G36240, AT2G36360, AT2G36370, AT2G36410, AT2G36480, AT2G36650, AT2G36724, AT2G37540, AT2G37580, AT2G37820, AT2G38780, AT2G38920, AT2G39210, AT2G39530, AT2G39540, AT2G39725, AT2G39950, AT2G40010, AT2G40020, AT2G40270, AT2G40800, AT2G40925, AT2G41170, AT2G41450,
AT2G41550, AT2G41830, AT2G42180, AT2G42190, AT2G43150, AT2G43160, AT2G43530, AT2G43535, AT2G44230, AT2G44300, AT2G44304, AT2G44310, AT2G44500, AT2G44660, AT2G44735, AT2G44920, AT2G44925, AT2G45120, AT2G45685, AT2G45820, AT2G46040, AT2G46050, AT2G46150, AT2G46375, AT2G46490,
AT2G46780, AT2G47440, AT2G47480, AT2G47740, AT2G47780, AT2G48030, AT3G02100, AT3G02125, AT3G02670, AT3G02740, AT3G02880, AT3G03000, AT3G03828, AT3G03847, AT3G04150, AT3G04220, AT3G04490, AT3G04732, AT3G05100, AT3G05770, AT3G05860, AT3G05900, AT3G05905, AT3G06270, AT3G06435,
AT3G06670, AT3G06950, AT3G06990, AT3G07000, AT3G07025, AT3G07070, AT3G07250, AT3G07260, AT3G07350, AT3G07690, AT3G07760, AT3G07870, AT3G08020, AT3G08520, AT3G08600, AT3G08820, AT3G08840, AT3G08890, AT3G08930, AT3G09010, AT3G09120, AT3G09130, AT3G09950, AT3G09960, AT3G09975,
AT3G11325, AT3G11370, AT3G11385, AT3G11390, AT3G11402, AT3G11490, AT3G11780, AT3G11800, AT3G12100, AT3G12150, AT3G12590, AT3G12910, AT3G12970, AT3G13070, AT3G13223, AT3G13224, AT3G13310, AT3G13435, AT3G13510, AT3G13898, AT3G13990, AT3G14205, AT3G14470, AT3G14840, AT3G14860,
AT3G14870, AT3G15115, AT3G15359, AT3G15470, AT3G16851, AT3G17140, AT3G17150, AT3G17270, AT3G17400, AT3G17500, AT3G17550, AT3G17560, AT3G17640, AT3G17670, AT3G17845, AT3G17998, AT3G18310, AT3G19020, AT3G19508, AT3G19680, AT3G20365, AT3G20370, AT3G21620, AT3G21945, AT3G22250,
AT3G22810, AT3G23470, AT3G23530, AT3G23740, AT3G23910, AT3G24110, AT3G24790, AT3G25270, AT3G25600, AT3G25790, AT3G26240, AT3G26550, AT3G27390, AT3G27480, AT3G27490, AT3G27520, AT3G27540, AT3G27825, AT3G28155, AT3G28670, AT3G29000, AT3G32896, AT3G32905, AT3G41979, AT3G43220,
AT3G43660, AT3G45110, AT3G45230, AT3G45420, AT3G45530, AT3G45720, AT3G46150, AT3G46160, AT3G46240, AT3G46360, AT3G46720, AT3G46990, AT3G48030, AT3G48240, AT3G48900, AT3G49220, AT3G49550, AT3G49990, AT3G50020, AT3G50030, AT3G50130, AT3G50640, AT3G51410, AT3G51500, AT3G51980,
AT3G51990, AT3G52130, AT3G52550, AT3G52565, AT3G52570, AT3G52670, AT3G53080, AT3G53365, AT3G53400, AT3G53402, AT3G54460, AT3G54500, AT3G55350, AT3G55430, AT3G55485, AT3G55600, AT3G55670, AT3G55672, AT3G55700, AT3G55860, AT3G55870, AT3G56200, AT3G56210, AT3G56760, AT3G56810,
AT3G57100, AT3G57110, AT3G57930, AT3G57940, AT3G58165, AT3G58220, AT3G58640, AT3G58730, AT3G58760, AT3G58795, AT3G59040, AT3G59120, AT3G59130, AT3G59370, AT3G59430, AT3G60200, AT3G60470, AT3G60897, AT3G61290, AT3G61540, AT3G62260, AT3G62310, AT3G62360, AT3G62370, AT3G62422,
AT3G62510, AT3G62570, AT3G63020, AT3G63480, AT3G63540, AT4G00752, AT4G00870, AT4G00872, AT4G00955, AT4G00975, AT4G01130, AT4G01140, AT4G01150, AT4G01210, AT4G01260, AT4G01328, AT4G01330, AT4G01810, AT4G02140, AT4G02540, AT4G03113, AT4G03140, AT4G03827, AT4G04960, AT4G05620,
AT4G08039, AT4G08360, AT4G08395, AT4G08593, AT4G08949, AT4G08990, AT4G09587, AT4G10370, AT4G10620, AT4G10730, AT4G10820, AT4G11210, AT4G11900, AT4G12500, AT4G13130, AT4G13575, AT4G14520, AT4G15061, AT4G15070, AT4G15710, AT4G15755, AT4G16180, AT4G16190, AT4G16970, AT4G17180,
AT4G17610, AT4G17612, AT4G17760, AT4G18030, AT4G18080, AT4G18150, AT4G18220, AT4G19010, AT4G19090, AT4G19130, AT4G20250, AT4G20350, AT4G20880, AT4G21170, AT4G21323, AT4G21580, AT4G22290, AT4G22350, AT4G22360, AT4G22635, AT4G23440, AT4G23520, AT4G24050, AT4G24100, AT4G24290,
AT4G24750, AT4G24840, AT4G26385, AT4G26390, AT4G27090, AT4G27100, AT4G27120, AT4G27280, AT4G27415, AT4G27850, AT4G28088, AT4G28290, AT4G29440, AT4G29450, AT4G29970, AT4G30670, AT4G30690, AT4G30760, AT4G30845, AT4G31000, AT4G31280, AT4G31408, AT4G31410, AT4G32080, AT4G32480,
AT4G32790, AT4G32820, AT4G32960, AT4G33390, AT4G33420, AT4G33620, AT4G33670, AT4G33870, AT4G35070, AT4G35160, AT4G35530, AT4G35540, AT4G35660, AT4G35690, AT4G35730, AT4G35820, AT4G36590, AT4G36648, AT4G37240, AT4G37608, AT4G37895, AT4G38100, AT4G38225, AT4G38340, AT4G38401,
AT4G38540, AT4G38690, AT4G38700, AT4G38810, AT4G39040, AT4G39130, AT4G39270, AT4G39404, AT4G39530, AT4G39756, AT4G39900, AT5G01460, AT5G01480, AT5G01760, AT5G02220, AT5G02660, AT5G02760, AT5G02890, AT5G02910, AT5G03360, AT5G03420, AT5G03660, AT5G04060, AT5G04267, AT5G04780,
AT5G04830, AT5G04840, AT5G05180, AT5G05400, AT5G05530, AT5G06125, AT5G06350, AT5G06400, AT5G06440, AT5G06560, AT5G06970, AT5G06980, AT5G07430, AT5G08300, AT5G10340, AT5G10590, AT5G11350, AT5G11475, AT5G11480, AT5G11940, AT5G12090, AT5G12340, AT5G12360, AT5G13100, AT5G13440,
AT5G13500, AT5G13890, AT5G14020, AT5G14030, AT5G14330, AT5G14390, AT5G14480, AT5G14820, AT5G15030, AT5G15180, AT5G15360, AT5G15620, AT5G15740, AT5G17740, AT5G19300, AT5G20890, AT5G21910, AT5G22550, AT5G22600, AT5G22680, AT5G22690, AT5G22820, AT5G23155, AT5G23180, AT5G23330,
AT5G23400, AT5G23460, AT5G23535, AT5G23830, AT5G23840, AT5G24170, AT5G25240, AT5G25280, AT5G25600, AT5G26010, AT5G26740, AT5G26960, AT5G27240, AT5G27330, AT5G27340, AT5G31412, AT5G32450, AT5G35090, AT5G35380, AT5G37010, AT5G38100, AT5G38580, AT5G40340, AT5G40382, AT5G40620,
AT5G41761, AT5G41800, AT5G41860, AT5G42203, AT5G42360, AT5G42700, AT5G43030, AT5G43040, AT5G43535, AT5G44310, AT5G44380, AT5G44562, AT5G44770, AT5G45220, AT5G45280, AT5G45460, AT5G45470, AT5G45475, AT5G45950, AT5G46013, AT5G46040, AT5G46325, AT5G47020, AT5G47180, AT5G47390,
AT5G47590, AT5G47635, AT5G48350, AT5G48490, AT5G48657, AT5G48660, AT5G48770, AT5G48780, AT5G49138, AT5G49990, AT5G50136, AT5G50140, AT5G50880, AT5G50890, AT5G51270, AT5G51420, AT5G51530, AT5G51540, AT5G51770, AT5G51900, AT5G52280, AT5G53270, AT5G54030, AT5G54050, AT5G55650,
AT5G55770, AT5G56100, AT5G56140, AT5G56369, AT5G56590, AT5G57340, AT5G57480, AT5G57610, AT5G58110, AT5G58400, AT5G59260, AT5G60280, AT5G60310, AT5G61220, AT5G61228, AT5G61940, AT5G61997, AT5G62280, AT5G63410, AT5G63630, AT5G63640, AT5G64230, AT5G64550, AT5G64552, AT5G64910,
AT5G64950, AT5G65300, AT5G65590, AT5G65900, AT5G65950, AT5G66000, AT5G66052, AT5G66440, AT5G66500, AT5G66550, AT5G66580, AT5G66780, AT5G66970, AT5G66980, AT5G67120, AT5G67200, AT5G67455, AT5G67488, AT5G67490, ATAF2, ATARCA, ATCOAE, ATERDJ3B, ATG10, ATG18B,
ATN, ATPMEPCRD, ATR2, ATSDI1, AtSPO22, ATU2AF35A, AUR1, AVA-P4, BAG2, BAG3, BAP1, BEH2, BEH3, BGAL9, BG_PPAP, BME3, BON1, BPA1, BPS2, BRC1, BRG3, BRS1, BSK1, BSK3, BSK4,
BSL1, BT4, BXL2, BZIP24, BZIP34, BZIP53, BZIP61, bZIP75, Cand1, CAT1, CAT3, CBF2, CBL1, CBL10, CCR1, CCS52A2, CDF1, CDT1B, CER1, CER4, CESA1, CEV1, CHX10, CHY1, CIP1,
CIP7, CIPK23, CLC-B, CLE17, CLE4, CLE40, CMT1, CMT2, COBL6, COR413-PM1, COR413-PM2, CPK13, Cpn60alpha2, CRCK2, CRF10, CRF4, CRK12, CRK23, CRR21, CRY1, CSP41A, CSR1, CSY2, CXE18, CYCP1;1,
CYCP3;2, CYP702A2, CYP705A13, CYP705A19, CYP705A28, CYP705A32, CYP705A9, CYP706A3, CYP706A6, CYP710A4, CYP77A4, CYP81K2, CYP84A4, CYP86A7, ddf2, DFO, DHDPS2, DL1C, DME, DMR6, DMT2, DND1, DR4, DRL1, DTA2,
DUO1, ECP63, EDA6, EDL1, EDS5, EMB1135, EMB1674, EMB1865, emb2458, EMB269, emb2734, emb2738, EMB2763, EMB2765, EMB2768, EMB3113, EMB3119, EMB975, EMS1, ENOC, ENODL1, ENP, ERD14, ERF-1, ESE1,
EXGT-A3, EXL2, EXL3, EXL4, EXLA1, EXLA2, EXLA3, EXO, EXO70A1, EXO70E2, EXPA12, EXPA5, EXT10, FAC19, FAH1, FAO3, FAR8, FED A, FEI1, FER, FER3, FEY, Fh5, FKBP13, FLA11,
FLA13, FLA18, FLA9, FLS2, FNR1, FNR2, FRS11, FTA, FTM1, FUG1, GA20OX5, GAE1, GAMMA-H2AX, GAPCP-2, GATL4, GATL6, GAUT13, GAUT2, GAUT9, GBF1, GBF2, GDU1, GH9B5, GIP1, GIS2,
GK-1, GR1, GRF2, GSH1, GSTT3, GTE2, GTE7, HAG1, HB2, HCA2, HEMC, HIPP20, HIPP27, HKL1, HLS1, HMG1, HMGB2, HPA1, HSC70-1, HSF1, HSFA3, HTA12, HUB2, HVA22K, IAA16,
IAMT1, IAR4, IDL3, IKU1, IMPA-4, IMPA-6, IMPL2, INT3, iPGAM2, IRE1A, JAZ12, KAS III, KAT2, KCS3, KLCR2, KT2, KU70, LAC8, LAX2, LAX3, LBD15, LCBK2, LCR67, LDL1, LGT5,
LGT8, LGT9, LHB1B1, LHCA2, LHCB6, LHY, LNG2, LOH1, LON3, LOV1, LOX4, LPAT2, LRS1, LRX3, LSU2, LTI30, LTPG2, MAP18, MAP3KA, MAP65-1, MAPKKK17, MBD4, MBR1, MC8, MCA1,
MCA2, MCM10, MEA, MEE16, MEE31, MEE66, MES1, MES6, MGT10, MIF2, MIR157b, MIR167b, MIR417, MIR822, MIR825, MKK6, MKK7, MLO5, MLP-300B, MLP329, MOB1-like, MOS14, MPK1, MPK20, MRH6,
MSL3, MTO3, MUB4, MVD1, MYB11, MYB118, MYB58, MYB70, MYB73, MYB77, MYB93, MYBR1, NAC047, NAC048, NAC052, NAC058, NAC076, NAM, NDA1, NEK6, NET3A, NF-YA10, NF-YB2, NFD4, NFD6,
NFU3, NHX4, NIG, NIK1, NIMIN-3, NIT1, NMD3, NOI, NOXY38, NPGR2, NPH3, NPSN13, NRT2.2, NRT2.3, NTRB, NUDT16, OBE1, OCT3, OCT6, OFP10, OPT6, OS9, OXS2, P1R3, P5CS1,
PA2, PAA2, PAB6, PAC, PANK1, PAP1, PAP16, PATL1, PCAP1, PCL1, PDE331, PDV1, PERK1, PFN2, PGSIP1, PHB6, PHB7, PHI-1, Phox4, PHT4;3, PID, PIN7, PIP1A, PIP2B, PIP3,
PIP5K6, PIRL4, PLA2A, PLAT2, PLC2, PLC9, PLP3a, PLP4, PLP5, PMSR2, POM1, PP2C74, PR5K, PRAF1, PRH75, PRK1, PRMT10, PROT2, PRXIIF, PSK2, PSK3, PUB9, PUM3, PYL11, RAB28,
RAB8C, RABA1b, RABA1f, RABA2c, RABG3B, RABG3E, RAD23C, RAD51B, RAN1, RANGAP1, RAP2.6, RBP-DR1, RD26, RHC2A, RIC3, ROP2, ROS4, RPA70D, RPL4, RPT2b, RRTF1, RSH3, RSL4, RSY3, RTFL19,
RTFL20, SAMC1, SAR1B, SARD1, SAUL1, SAUR26, SCL14, SCRL15, SDH5, SEC10, SEC6, SEOa, SFP1, SGR2, SGT, SHH1, SHM4, SHY2, SK2, SK41, sks17, SKS2, sks4, sks9, SKU5,
SLAH3, SLT1, SLY2, SMB, SMO2-1, SNAP29, SNF7.1, SOFL1, SOX, SP1L2, SPA3, SPL12, SPL8, SPT, SSP4b, STM, STP1, STY17, SUMO5, SVR3, SWEET10, SYN2, SYP52, SYP71, SYTA,
TAF13, TAF8, TAPX, TBL25, TBL30, TBL39, TCH4, TCP8, TDP1, TED4, TEM1, TET7, TEX1, TGA1, TGA9, THE1, THH1, TKL, TMK1, TOM20-4, TOM2A, TOM3, TOM7-2, TPL, TPR1,
TPR2, TPS11, TPS2, TPS7, TRXF1, TSO1, TUA3, TUA5, TUB5, TUB7, U1.5, UBC22, UBC23, UBC27, UBC28, UBC36, UBP1B, UBQ4, UGT73C7, UGT74D1, UMAMIT22, UPI, UTR2, VAD1, VDAC2,
VEL3, VGD1, VOZ1, WAK1, WAKL4, WLIM1, WNK3, WOX12, WRI1, WRKY11, WRKY30, WRKY31, WRKY35, XERO1, XPL1, XTH10, XTH15, XTH16, XTH21, XTH24, XTH4, XTH7, XTH9, XYP2, YLMG2,
YSL7, YUC11, ZF1, ZIP10

Regulon: bZIP52 binding targets
Family: bZIP
Product: basic leucine-zipper 52
GEO sample: GSM1925807
